Organism: Homo sapiens
Source: Enrichr library DSigDB
Set type: genes related to a drug: targets, kinase assay hits, perturbation signatures and literature links
Resource: http://tanlab.ucdenver.edu/DSigDB/DSigDBv1.0/

Genes (12):
POLK, HSD17B10, SULT1A3, GAPDH, RUNX1, CBFB, TDP1, APEX1, RECQL, MAPT, BLM, ALOX15

Set: DL-DOPA CTD 00005869
